Bladder Diverticulum
Homo sapiens, DisGeNET, all sources

UMLS: C0156273
Class: Acquired Abnormality

Score 0.1 to 0.3 (17):
- ATP7A (ATPase copper transporting alpha)
- COL3A1 (collagen type III alpha 1 chain)
- ELN (elastin)
- GTF2I (general transcription factor IIi)
- LIMK1 (LIM domain kinase 1)
- PLOD1 (procollagen-lysine,2-oxoglutarate 5-dioxygenase 1)
- RFC2 (replication factor C subunit 2)
- CLIP2 (CAP-Gly domain containing linker protein 2)
- LTBP4 (latent transforming growth factor beta binding protein 4)
- TP63 (tumor protein p63)
- BAZ1B (bromodomain adjacent to zinc finger domain 1B)
- GTF2IRD1 (GTF2I repeat domain containing 1)
- FBLN5 (fibulin 5)
- TBL2 (transducin beta like 2)
- EFEMP2 (EGF-like fibulin extracellular matrix protein 2)
- MLXIPL (MLX interacting protein like)
- SALL4 (spalt like transcription factor 4)

Score below 0.1, mostly text-mined (1):
- LOX (lysyl oxidase)
